RO0281567-000
Homo sapiens, Probes & Drugs

Targets (9):
- AAK1 (AP2 associated kinase 1): inhibitor; biochemical pActivity 6.25
- BMP2K (BMP2 inducible kinase): inhibitor; biochemical pActivity 6.51
- CCNE1 (cyclin E1): biochemical pActivity 6.0
- CCNE2 (cyclin E2): biochemical pActivity 6.0
- CDK2 (cyclin dependent kinase 2): biochemical pActivity 6.0
- FLT3 (fms related receptor tyrosine kinase 3): inhibitor; biochemical pActivity 6.43
- GSK3A (glycogen synthase kinase 3 alpha): inhibitor; biochemical pActivity 5.84
- MYLK3 (myosin light chain kinase 3): inhibitor; biochemical pActivity 5.82
- NQO2 (N-ribosyldihydronicotinamide:quinone dehydrogenase 2): inhibitor; biochemical pActivity 5.74
